Organism: Homo sapiens
Source: GeneSigDB
Tissue: Colon
Study organism: Human
Platform: Clontech_Atlas_13K
Source paper: PMID 15307139, Table2a1

Genes (28):
- CCNA2 (cyclin A2)
- CDC25B (cell division cycle 25B)
- CDH3 (cadherin 3)
- CKS1B (CDC28 protein kinase regulatory subunit 1B)
- CKS2 (CDC28 protein kinase regulatory subunit 2)
- EIF3B (eukaryotic translation initiation factor 3 subunit B)
- ETV4 (ETS variant transcription factor 4)
- FCGR3B (Fc gamma receptor IIIb)
- FN1 (fibronectin 1)
- FOSL1 (FOS like 1, AP-1 transcription factor subunit)
- GDF15 (growth differentiation factor 15)
- HMGA1 (high mobility group AT-hook 1)
- IFITM1 (interferon induced transmembrane protein 1)
- IGFBP5 (insulin like growth factor binding protein 5)
- IL4 (interleukin 4)
- MET (MET proto-oncogene, receptor tyrosine kinase)
- MMP11 (matrix metallopeptidase 11)
- PA2G4 (proliferation-associated 2G4)
- PCNA (proliferating cell nuclear antigen)
- PLK1 (polo like kinase 1)
- RAN (RAN, member RAS oncogene family)
- RRM2 (ribonucleotide reductase regulatory subunit M2)
- SPARC (secreted protein acidic and cysteine rich)
- TFAP4 (transcription factor AP-4)
- TGFBI (transforming growth factor beta induced)
- TIE1 (tyrosine kinase with immunoglobulin like and EGF like domains 1)
- TOP2A (DNA topoisomerase II alpha)
- WEE1 (WEE1 G2 checkpoint kinase)

Signature: Colon_Koehler04_29genes
Table 2. Up-regulated transcripts with statistical significance in the tumour/metastasis group compared with normal colon mucosa *Genes whose expression was confirmed by RT-PCR
